# Kcnip3 (Kv channel interacting protein 3, calsenilin)

Organism: Mus musculus
Source: RegNetwork

Targets (1):
Ctbp2
